Compound: GNF-PF-3418
Species: Homo sapiens
Database: DGIdb

Targets (4):
- EYA2 (EYA transcriptional coactivator and phosphatase 2): DTC
- SMAD3 (SMAD family member 3): DTC
- KDM4A (lysine demethylase 4A): DTC
- HSP90AA1 (heat shock protein 90 alpha family class A member 1): DTC
